Disease: congenital myopathy 13
Species: Danio rerio
Database: Alliance of Genome Resources disease annotations
Description: A congenital myopathy that is characterized by congenital weakness, arthrogryposis, cleft palate, ptosis, myopathic facies, short stature, kykphoscoliosis, talipes deformities and susceptibility to malignant hyperthermia provoked by anesthesia and that has material basis in homozygous mutation in the STAC3 gene on chromosome 12q13.
Identifier: DOID:0060346
Synonyms: Bailey-Bloch congenital myopathy; Baily-Bloch congenital myopathy; CMYO13; CMYP13; congenital myopathy cleft palate and malignant hyperthermia; congenital myopathy, with cleft palate and malignant hyperthermia
Parent terms: is a autosomal recessive disease; is a congenital myopathy; is a cleft palate; is a malignant hyperthermia
Evidence codes: IC inferred by curator; IEA electronic annotation; TAS traceable author statement

Associated genes (1):
- stac3 (SH3 and cysteine rich domain 3): implicated, IC (mi34) PMID:28003463; TAS (biu103) PMID:39592070 | implicated via orthology, IEA based on STAC3 (Hsa)
